# MG(20:4(5Z,8Z,11Z,14Z)/0:0/0:0)

Organism: Homo sapiens
Source: Harmonizome dataset HMDB Metabolites of Enzymes
Set type: metabolite
Association: protein-metabolite associations by manual literature curation
Measurement: association by literature curation

Genes (8):
- ACP6 (acid phosphatase 6, lysophosphatidic)
- MGLL (monoglyceride lipase)
- LIPE (lipase E, hormone sensitive type)
- MOGAT1 (monoacylglycerol O-acyltransferase 1)
- ENPP6 (ectonucleotide pyrophosphatase/phosphodiesterase 6)
- AGK (acylglycerol kinase)
- MOGAT2 (monoacylglycerol O-acyltransferase 2)
- MOGAT3 (monoacylglycerol O-acyltransferase 3)

Link: http://www.hmdb.ca/metabolites/HMDB11578
